hsa-miR-7109-5p
Homo sapiens, DIANA-TarBase v9

Targets supported by HITS-CLIP (28):
ACTR3, AHDC1, AKAP11, BCL2L2, CDC27, CIT, CSNK1A1, CSPG4, DYM, EFHD2, ENTREP2, FAT1, FOXP4, GUCD1, LARP4, LARP4B, MED12, NCAM1, PACC1, PEMT, RSBN1L, SCAF4, SNED1, SUPT7L, SUSD4,
UBE2O, ULK2, VWF
